Hdac3 (histone deacetylase 3) (part 3 of 4)
Mus musculus, TFLink, small- and large-scale evidence

Targets, continued:
Mitf, Mix23, Mkks, Mkln1, Mknk1, Mknk2, Mkrn1, Mkrn2, Mkrn3, Mks1, Mkx, Mlana, Mlc1, Mlec, Mlf2, Mlh1, Mlh3, Mlip, Mlkl, Mllt1, Mllt10, Mllt11, Mllt3, Mllt6, Mlst8,
Mlx, Mlxip, Mlycd, Mmaa, Mmachc, Mmadhc, Mmd, Mmd2, Mme, Mmgt2, Mmp11, Mmp13, Mmp14, Mmp15, Mmp16, Mmp17, Mmp23, Mmp24, Mmp25, Mmp28, Mmp8, Mms19, Mms22l, Mmut, Mnat1,
Mnd1, Mndal, Mnt, Moap1, Mob1a, Mob1b, Mob2, Mob3a, Mob3b, Mob3c, Mob4, Mobp, Mocos, Mocs1, Mocs3, Mogat1, Mogs, Mok, Mon1a, Mon1b, Mon2, Morc1, Morc2a, Morc2b, Morc3,
Morc4, Morf4l1, Morf4l2, Morn1, Morn2, Morn5, Mospd1, Mospd2, Mospd3, Mov10, Mpc1, Mpc2, Mpdu1, Mpdz, Mpg, Mphosph10, Mphosph6, Mphosph8, Mphosph9, Mplkip, Mpnd, Mpp1, Mpp2, Mpp3, Mpp7,
Mppe1, Mpped2, Mprip, Mpst, Mpv17, Mpv17l, Mpv17l2, Mpz, Mpzl1, Mpzl3, Mr1, Mrap, Mras, Mrc1, Mrc2, Mreg, Mrfap1, Mrgbp, Mrgpre, Mrgprg, Mri1, Mrln, Mrm1, Mrm2, Mrm3,
Mrnip, Mro, Mroh1, Mroh3, Mroh6, Mroh7, Mrpl1, Mrpl10, Mrpl11, Mrpl12, Mrpl13, Mrpl14, Mrpl15, Mrpl16, Mrpl17, Mrpl18, Mrpl19, Mrpl2, Mrpl20, Mrpl21, Mrpl22, Mrpl24, Mrpl27, Mrpl28, Mrpl3,
Mrpl30, Mrpl32, Mrpl33, Mrpl34, Mrpl35, Mrpl36, Mrpl37, Mrpl38, Mrpl39, Mrpl4, Mrpl40, Mrpl41, Mrpl42, Mrpl43, Mrpl44, Mrpl45, Mrpl46, Mrpl47, Mrpl48, Mrpl49, Mrpl51, Mrpl52, Mrpl53, Mrpl54, Mrpl55,
Mrpl57, Mrpl58, Mrpl9, Mrps10, Mrps11, Mrps12, Mrps14, Mrps15, Mrps16, Mrps17, Mrps18a, Mrps18b, Mrps18c, Mrps2, Mrps21, Mrps22, Mrps23, Mrps24, Mrps25, Mrps26, Mrps27, Mrps28, Mrps30, Mrps31, Mrps33,
Mrps34, Mrps35, Mrps5, Mrps6, Mrps7, Mrps9, Mrrf, Mrs2, Mrtfa, Mrtfb, Mrto4, Ms4a1, Ms4a4c, Ms4a5, Ms4a6b, Ms4a6c, Ms4a6d, Ms4a7, Msantd1, Msantd2, Msantd3, Msc, Msh2, Msh3, Msh4,
Msh5, Msh6, Msi1, Msi2, Msl1, Msl2, Msl3, Msl3l2, Msln, Msmo1, Msr1, Msrb1, Msrb2, Msrb3, Mst1, Mstn, Msto1, Mt-Cyb, Mt1, Mt2, Mta1, Mta2, Mta3, Mtarc2, Mtbp,
Mtch1, Mtch2, Mtcl1, Mtcl2, Mtcl3, Mtco1, Mtco2, Mtdh, Mterf2, Mterf3, Mterf4, Mtf1, Mtf2, Mtfmt, Mtfr1l, Mtfr2, Mtg1, Mtg2, Mthfd1, Mthfd1l, Mthfd2l, Mthfr, Mthfsd, Mthfsl, Mtif2,
Mtif3, Mtln, Mtm1, Mtmr1, Mtmr10, Mtmr11, Mtmr14, Mtmr2, Mtmr3, Mtmr4, Mtmr6, Mtmr7, Mtmr9, Mtnap1, Mtnd1, Mtnd2, Mtnd3, Mtnd4, Mtnd4l, Mtnd5, Mtnd6, Mtnr1a, Mto1, Mtor, Mtpap,
Mtpn, Mtres1, Mtrex, Mtrf1l, Mtrr, Mtss1, Mtss2, Mttp, Mturn, Mtus1, Mtus2, Mtx1, Mtx2, Muc1, Muc13, Muc2, Mul1, Mus81, Mustn1, Mutyh, Mvb12a, Mvb12b, Mvd, Mvk, Mvp,
Mx2, Mxd1, Mxd3, Mxd4, Mxi1, Mxra8, Myadm, Myadml2, Myb, Mybbp1a, Mybl2, Mybpc1, Mybpc2, Mybphl, Myc, Mycbp, Mycbp2, Mycbpap, Mycl, Mycn, Myct1, Mydgf, Myf6, Myg1, Myh1,
Myh10, Myh14, Myh4, Myh7b, Myh9, Myl1, Myl12a, Myl12b, Myl4, Myl6, Myl6b, Mylip, Mylk2, Mylpf, Mymk, Mymx, Mynn, Myo10, Myo18a, Myo18b, Myo19, Myo1b, Myo1c, Myo1d, Myo1f,
Myo1g, Myo1h, Myo5a, Myo5b, Myo5c, Myo6, Myo7a, Myo9a, Myo9b, Myof, Myorg, Myot, Mypop, Myrf, Myrip, Mysm1, Myt1, Myt1l, Mzf1, Mzt2, N4bp2, N4bp2l1, N4bp2l2, N4bp3, Naa10,
Naa12, Naa15, Naa16, Naa20, Naa25, Naa30, Naa35, Naa38, Naa40, Naa50, Naa60, Naa80, Naaa, Nab1, Nab2, Nabp1, Nabp2, Naca, Nacad, Nacc1, Nacc2, Nadk, Nadk2, Nadsyn1, Nae1,
Naf1, Naga, Nagk, Naglu, Nagpa, Naif1, Nalf1, Nalf2, Nampt, Nanog, Nanos1, Nans, Nap1l1, Nap1l2, Nap1l4, Nap1l5, Napa, Napb, Napepld, Napg, Naprt, Napsa, Narf, Nars1, Nars2,
Nasp, Nat10, Nat14, Nat8f1, Nat8f4, Nat9, Natd1, Nav1, Nav2, Nav3, Naxd, Naxe, Nbas, Nbdy, Nbea, Nbeal1, Nbeal2, Nbl1, Nbn, Nbr1, Ncald, Ncam1, Ncam2, Ncan, Ncapd2,
Ncapg, Ncapg2, Ncaph, Ncaph2, Ncbp1, Ncbp2, Ncbp2as2, Ncbp3, Ncdn, Nceh1, Ncf1, Ncf2, Ncf4, Nck1, Nck2, Nckap1, Nckap1l, Nckap5, Nckap5l, Nckipsd, Ncln, Ncoa1, Ncoa2, Ncoa4, Ncoa5,
Ncoa6, Ncoa7, Ncor2, Ncs1, Ncstn, Ndc1, Ndc80, Nde1, Ndel1, Ndfip1, Ndfip2, Ndor1, Ndrg1, Ndrg2, Ndrg3, Ndrg4, Ndst2, Ndst3, Ndufa1, Ndufa10, Ndufa11, Ndufa12, Ndufa13, Ndufa2, Ndufa3,
Ndufa5, Ndufa6, Ndufa7, Ndufa8, Ndufa9, Ndufab1, Ndufaf1, Ndufaf2, Ndufaf3, Ndufaf4, Ndufaf5, Ndufaf6, Ndufaf7, Ndufb10, Ndufb11, Ndufb2, Ndufb4, Ndufb5, Ndufb6, Ndufb7, Ndufb8, Ndufb9, Ndufc1, Ndufc2, Ndufs1,
Ndufs2, Ndufs3, Ndufs4, Ndufs5, Ndufs6, Ndufs7, Ndufs8, Ndufv1, Ndufv2, Ndufv3, Neb, Nebl, Necab2, Necab3, Necap1, Necap2, Nectin1, Nectin2, Nectin3, Nedd4, Nedd4l, Nedd8, Nedd9, Nefl, Nefm,
Negr1, Neil1, Neil2, Nek1, Nek11, Nek2, Nek3, Nek4, Nek6, Nek7, Nek8, Nek9, Nelfa, Nelfb, Nelfe, Nell1, Nell2, Nemf, Nemp1, Nemp2, Nes, Net1, Neto1, Neu1, Neu2,
Neurl1a, Neurl2, Neurl3, Neurl4, Neurod2, Neurod4, Neurod6, Neurog1, Neurog3, Nexn, Nf1, Nf2, Nfam1, Nfasc, Nfat5, Nfatc2, Nfatc2ip, Nfatc3, Nfe2l1, Nfe2l2, Nfia, Nfib, Nfic, Nfil3, Nfix,
Nfkb1, Nfkb2, Nfkbia, Nfkbib, Nfkbid, Nfkbie, Nfkbil1, Nfkbiz, Nfrkb, Nfs1, Nfu1, Nfx1, Nfxl1, Nfya, Nfyb, Nfyc, Ngdn, Ngef, Ngly1, Ngrn, Nherf1, Nherf2, Nhlrc2, Nhlrc3, Nhp2,
Nhs, Nhsl1, Niban1, Niban2, Nicn1, Nicol1, Nid2, Nif3l1, Nim1k, Nin, Ninj1, Ninj2, Ninl, Nip7, Nipa2, Nipal2, Nipal3, Nipbl, Nipsnap1, Nipsnap2, Nipsnap3b, Nisch, Nit1, Nkain1, Nkain2,
Nkain4, Nkap, Nkapd1, Nkapl, Nkiras1, Nkiras2, Nkrf, Nktr, Nkx3-1, Nkx6-1, Nle1, Nlgn1, Nlgn2, Nlgn3, Nln, Nlrc3, Nlrc4, Nlrp1a, Nlrp1b, Nlrp3, Nlrp4f, Nlrx1, Nmb, Nmbr, Nmd3,
Nme1, Nme2, Nme3, Nme5, Nme6, Nme7, Nmi, Nmnat1, Nmnat2, Nmnat3, Nmral1, Nmrk1, Nmrk2, Nmt1, Nmt2, Nnat, Nnmt, Nnt, Noa1, Nob1, Nobox, Noc2l, Noc3l, Noc4l, Noct,
Nod1, Nod2, Nog, Nol10, Nol11, Nol12, Nol3, Nol4, Nol4l, Nol6, Nol7, Nol8, Nol9, Nolc1, Nomo1, Nono, Nop10, Nop14, Nop16, Nop2, Nop53, Nop56, Nop58, Nop9, Nopchap1,
Nos1, Nos1ap, Nos3, Nosip, Nostrin, Notch1, Notch4, Notum, Nova1, Nova2, Noxo1, Npas1, Npas2, Npas4, Npat, Npc1, Npc2, Npcd, Npdc1, Npepps, Nphp3, Nphp4, Nphs1, Npm1, Npnt,
Nppb, Nppc, Npr1, Npr3, Nprl2, Nprl3, Npsr1, Nptn, Nptx2, Nptxr, Nqo1, Nqo2, Nr0b1, Nr0b2, Nr1d1, Nr1d2, Nr1h2, Nr1h3, Nr2c1, Nr2c2, Nr2c2ap, Nr2e1, Nr2e3, Nr2f1, Nr2f6,
Nr3c2, Nr4a1, Nr4a2, Nr4a3, Nr5a2, Nr6a1, Nrap, Nras, Nrbf2, Nrbp1, Nrcam, Nrdc, Nrde2, Nrep, Nrf1, Nrg1, Nrg2, Nrg3, Nrg4, Nrip1, Nrip2, Nrm, Nrp1, Nrp2, Nrros,
Nrsn1, Nrtn, Nrxn1, Nrxn2, Nrxn3, Nsa2, Nsd2, Nsd3, Nsdhl, Nsf, Nsfl1c, Nsg1, Nsg2, Nsl1, Nsmaf, Nsmce1, Nsmce2, Nsmce3, Nsmce4a, Nsmf, Nsrp1, Nsun2, Nsun3, Nsun4, Nsun5,
Nsun6, Nsun7, Nt5c, Nt5c1b, Nt5c2, Nt5c3, Nt5c3b, Nt5dc3, Nt5m, Ntan1, Ntaq1, Ntm, Ntmt1, Ntn1, Ntn3, Ntn4, Ntng1, Ntpcr, Ntrk2, Ntsr1, Nuak1, Nuak2, Nub1, Nubp1, Nubp2,
Nucb1, Nucb2, Nucks1, Nucleolin, Nudc, Nudcd3, Nudt1, Nudt13, Nudt16, Nudt16l1, Nudt17, Nudt18, Nudt19, Nudt2, Nudt3, Nudt4, Nudt5, Nudt6, Nudt8, Nudt9, Nuf2, Nufip1, Nufip2, Nuggc, Numa1,
Numb, Numbl, Nup107, Nup133, Nup153, Nup155, Nup188, Nup205, Nup210, Nup214, Nup35, Nup37, Nup42, Nup50, Nup54, Nup58, Nup62cl, Nup85, Nup88, Nup93, Nupr1, Nupr2, Nus1, Nutf2, Nvl,
Nwd1, Nwd2, Nxf1, Nxn, Nxpe2, Nxpe3, Nxpe5, Nxph1, Nxph3, Nxt1, Nxt2, Nyap1, Nyap2, Nynrin, Oacyl, Oaf, Oard1, Oas1a, Oas1c, Oas1g, Oas2, Oasl1, Oasl2, Oat, Oaz1,
Oaz2, Obi1, Obsl1, Ocel1, Ociad1, Ociad2, Ocln, Ocrl, Odad1, Odad3, Odad4, Odc1, Odf2, Odf2l, Odr4, Ofd1, Oga, Ogdh, Ogdhl, Ogfod2, Ogfod3, Ogfr, Ogfrl1, Ogg1, Ogn,
Ogt, Oip5, Oit3, Ola1, Olfm1, Olfm2, Olfm3, Olfml2b, Olfml3, Olfr13, Olig3, Olr1, Oma1, Omg, Onecut1, Onecut2, Opa1, Opa3, Opcml, Ophn1, Oplah, Opn3, Oprd1, Oprl1, Optc,
Optn, Or10aa1, Or10j27, Or10v9, Or1e17, Or1j4, Or1o4, Or2w3b, Or4c35, Or51r1, Or55b3, Or5ac21, Or5k8, Or5v1, Or6e1, Or8g19, Or8g30, Or8k40, Or8u8, Orai1, Orai2, Orai3, Orc1, Orc3, Orc4,
Orc5, Orc6, Ormdl2, Ormdl3, Os9, Osbp, Osbp2, Osbpl10, Osbpl11, Osbpl1a, Osbpl2, Osbpl3, Osbpl5, Osbpl6, Osbpl7, Osbpl8, Osbpl9, Oscp1, Oser1, Osgep, Osgepl1, Osgin1, Osgin2, Osm, Osmr,
Osr2, Ost4, Ostc, Ostf1, Ostm1, Otoa, Otof, Otop1, Otub1, Otud1, Otud3, Otud4, Otud5, Otud6b, Otud7a, Otud7b, Otulin, Otulinl, Otx1, Ovca2, Ovol2, Oxct1, Oxld1, Oxnad1, Oxr1,
Oxsm, Oxsr1, P2rx3, P2rx4, P2rx6, P2rx7, P2ry1, P2ry12, P2ry13, P2ry14, P2ry2, P2ry6, P3h1, P3h3, P3h4, P4ha1, P4ha2, P4hb, P4htm, Pa2g4, Pabir1, Pabir2, Pabpc1, Pabpc1l, Pabpc4,
Pabpn1, Pacc1, Pacrg, Pacrgl, Pacs1, Pacs2, Pacsin1, Pacsin2, Pacsin3, Paf1, Pafah1b1, Pafah1b2, Pafah1b3, Pafah2, Pag1, Pagr1a, Pagr1b, Paics, Paip1, Paip2, Paip2b, Pak1, Pak1ip1, Pak2, Pak3,
Pak4, Pak5, Pak6, Pakap, Palb2, Pald1, Palld, Palm, Palm3, Palmd, Pals1, Pals2, Pam, Pam16, Pamr1, Pan2, Pan3, Pank1, Pank2, Pank3, Pank4, Panx1, Paox, Papln, Papola,
Papolg, Papss1, Paqr3, Paqr5, Paqr7, Paqr8, Paqr9, Pard3, Pard6a, Pard6b, Pard6g, Parg, Park7, Parl, Parm1, Parn, Parp10, Parp11, Parp14, Parp16, Parp2, Parp3, Parp6, Parp8, Parp9,
Parpbp, Pars2, Parva, Parvb, Parvg, Pask, Pate2, Patj, Patl1, Patz1, Pax6, Paxbp1, Paxip1, Paxx, Pbdc1, Pbk, Pbld1, Pbld2, Pbrm1, Pbx1, Pbx2, Pbx3, Pbx4, Pcbd2, Pcbp1,
Pcbp2, Pcbp3, Pcbp4, Pcca, Pcdh1, Pcdh10, Pcdh11x, Pcdh12, Pcdh15, Pcdh17, Pcdh18, Pcdh7, Pcdh8, Pcdh9, Pcdhga6, Pcdhga7, Pcdhgb6, Pcdhgb7, Pcdhgc3, Pcdhgc4, Pced1a, Pcf11, Pcgf1, Pcgf2, Pcgf3,
Pcgf5, Pcgf6, Pcid2, Pcif1, Pck2, Pclo, Pcm1, Pcmt1, Pcmtd1, Pcna, Pcnp, Pcnt, Pcnx2, Pcnx3, Pcnx4, Pcolce, Pcolce2, Pcp4, Pcp4l1, Pcsk1, Pcsk1n, Pcsk2, Pcsk4, Pcsk5, Pcsk7,
Pctp, Pcx, Pcyox1, Pcyox1l, Pcyt1a, Pcyt1b, Pcyt2, Pdap1, Pdcd10, Pdcd11, Pdcd1lg2, Pdcd2, Pdcd2l, Pdcd4, Pdcd5, Pdcd6, Pdcd6ip, Pdcd7, Pdcl, Pdcl2, Pdcl3, Pde10a, Pde11a, Pde12, Pde1a,
Pde1b, Pde1c, Pde2a, Pde4a, Pde4b, Pde4c, Pde4d, Pde4dip, Pde5a, Pde6c, Pde6d, Pde7a, Pde7b, Pde8a, Pde8b, Pde9a, Pdf, Pdgfa, Pdgfb, Pdgfc, Pdgfd, Pdgfra, Pdgfrb, Pdha1, Pdhb,
Pdhx, Pdia3, Pdia4, Pdia5, Pdia6, Pdik1l, Pdk1, Pdk2, Pdk3, Pdk4, Pdlim2, Pdlim3, Pdlim4, Pdlim5, Pdlim7, Pdp1, Pdp2, Pdpk1, Pdpn, Pdpr, Pdrg1, Pds5a, Pds5b, Pdss1, Pdss2,
Pdxdc1, Pdxk, Pdxp, Pdzd2, Pdzd4, Pdzd8, Pdzd9, Pdzk1, Pdzph1, Pdzrn3, Pdzrn4, Pea15a, Peak1, Pear1, Pebp1, Pecam1, Pecr, Peds1, Pef1, Peg10, Peg3, Peli1, Peli2, Peli3, Pelo,
Pelp1, Pemt, Penk, Pepd, Pepf, Per1, Per2, Per3, Perm1, Pes1, Pet117, Pex1, Pex10, Pex11b, Pex11g, Pex12, Pex13, Pex14, Pex16, Pex19, Pex3, Pex5, Pex5l, Pex6, Pex7,
Pf4, Pfas, Pfdn1, Pfdn2, Pfdn4, Pfdn5, Pfdn6, Pfkfb1, Pfkfb2, Pfkfb3, Pfkfb4, Pfkm, Pfkp, Pfn1, Pfn2, Pfn4, Pgam1, Pgam2, Pgam5, Pgap1, Pgap2, Pgap3, Pgap4, Pgap6, Pgbd5,
Pgd, Pgghg, Pggt1b, Pgk1, Pgls, Pglyrp1, Pgm2, Pgm2l1, Pgm3, Pgp, Pgpep1, Pgpep1l, Pgr, Pgrmc1, Pgrmc2, Pgs1, Phactr1, Phactr2, Phactr3, Phactr4, Phax, Phb2, Phc2, Phc3, Pheta1,
Pheta2, Phf1, Phf11, Phf11b, Phf12, Phf13, Phf14, Phf19, Phf20, Phf20l1, Phf21a, Phf21b, Phf23, Phf24, Phf3, Phf5a, Phf6, Phf7, Phf8, Phip, Phkb, Phkg2, Phlda1, Phlda3, Phldb1,
Phldb2, Phlpp1, Phospho1, Phospho2, Phpt1, Phrf1, Phtf1, Phtf2, Phxr4, Phyh, Phyhd1, Phyhipl, Phykpl, Pi16, Pi4k2a, Pi4ka, Pi4kb, Pianp, Pias1, Pias2, Pias3, Pias4, Picalm, Pick1, Pid1,
Pierce2, Piezo1, Pif1, Piga, Pigb, Pigc, Pigf, Pigg, Pigk, Pigl, Pigm, Pign, Pigo, Pigp, Pigq, Pigs, Pigt, Pigu, Pigv, Pigw, Pigx, Pigyl, Pigz, Pih1d1, Pih1d2,
Pik3ap1, Pik3c2a, Pik3c2b, Pik3ca, Pik3cb, Pik3cd, Pik3cg, Pik3ip1, Pik3r1, Pik3r2, Pik3r3, Pik3r4, Pik3r5, Pik3r6, Pikfyve, Pilrb1, Pim2, Pim3, Pimreg, Pin1, Pin4, Pink1, Pinlyp, Pinx1, Pip4k2a,
Pip4k2b, Pip4p1, Pip4p2, Pip5k1a, Pip5k1b, Pip5k1c, Pip5kl1, Pipox, Pir, Pisd, Pithd1, Pitpna, Pitpnb, Pitpnc1, Pitpnm1, Pitpnm2, Pitrm1, Pitx2, Pitx3, Piwil4, Pja1, Pja2, Pjvk, Pkd1l1, Pkd2,
Pkd2l2, Pkdcc, Pkia, Pkib, Pkig, Pklr, Pkm, Pkn1, Pkn2, Pkn3, Pknox1, Pknox2, Pkp2, Pkp4, Pla1a, Pla2g10, Pla2g15, Pla2g2c, Pla2g4e, Pla2g5, Pla2g6, Pla2g7, Plaa, Plaat1, Plaat5,
Plag1, Plagl1, Plagl2, Plau, Plaur, Plbd1, Plbd2, Plcb1, Plcb2, Plcb3, Plcb4, Plcd1, Plce1, Plcg1, Plch1, Plch2, Plcl1, Plcl2, Plcxd1, Plcxd2, Pld1, Pld2, Pld3, Pld4, Pld6,
Plec, Plek, Plekha1, Plekha2, Plekha4, Plekha7, Plekha8, Plekhb1, Plekhb2, Plekhf1, Plekhf2, Plekhg2, Plekhg3, Plekhg5, Plekhh1, Plekhh3, Plekhj1, Plekhm1, Plekhm2, Plekhm3, Plekho1, Plekho2, Plgrkt, Plin2, Plin3,
Plin4, Plin5, Plk1, Plk2, Plk3, Plk4, Plk5, Plod1, Plod2, Plpbp, Plpp1, Plpp3, Plpp4, Plpp5, Plpp6, Plpp7, Plppr1, Plppr2, Plppr3, Plppr4, Plppr5, Plrg1, Pls3, Plscr1, Plscr2,
Plscr3, Pltp, Plxdc2, Plxna1, Plxna2, Plxna3, Plxna4, Plxnb1, Plxnc1, Plxnd1, Pm20d2, Pmaip1, Pmepa1, Pmf1, Pml, Pmm1, Pmm2, Pmp22, Pmpcb, Pms1, Pms2, Pmvk, Pnisr, Pnkd, Pnkp,
Pnldc1, Pnma1, Pnma2, Pnma3, Pnma8a, Pnma8b, Pnn, Pno1, Pnp, Pnp2, Pnpla2, Pnpla3, Pnpla7, Pnpla8, Pnpo, Pnpt1, Pnrc1, Pnrc2, Poc1a, Poc1b, Poc5, Podn, Podxl, Podxl2, Pofut1,
Pofut2, Pogk, Poglut1, Poglut2, Poglut3, Pogz, Pola1, Pola2, Polb, Pold1, Pold2, Pold3, Pold4, Poldip2, Poldip3, Pole, Pole3, Pole4, Polg, Polg2, Polh, Poli, Polk, Poll, Polm,
Poln, Polq, Polr1a, Polr1b, Polr1c, Polr1d, Polr1e, Polr1f, Polr1g, Polr1h, Polr1has, Polr2a, Polr2b, Polr2c, Polr2d, Polr2e, Polr2f, Polr2g, Polr2h, Polr2i, Polr2j, Polr2k, Polr2l, Polr2m, Polr3a,
Polr3b, Polr3c, Polr3d, Polr3e, Polr3f, Polr3g, Polr3gl, Polr3h, Polr3k, Pom121, Pomgnt1, Pomk, Pomp, Pomt1, Pomt2, Pon2, Pon3, Pop1, Pop4, Pop5, Pop7, Popdc2, Por, Porcn, Pot1a,
Pot1b, Pou2f1, Pou2f2, Pou3f2, Pou3f3, Pou5f1, Pou6f1, Ppa1, Ppa2, Ppan, Ppard, Ppargc1a, Ppargc1b, Ppat, Ppcdc, Ppcs, Ppdpf, Ppef2, Ppfia1, Ppfia2, Ppfia3, Ppfia4, Ppfibp1, Ppfibp2, Pphln1,
Ppia, Ppib, Ppid, Ppie, Ppif, Ppig, Ppil1, Ppil3, Ppil4, Ppil6, Ppip5k1, Ppip5k2, Ppm1a, Ppm1b, Ppm1d, Ppm1e, Ppm1f, Ppm1g, Ppm1h, Ppm1j, Ppm1k, Ppm1l, Ppm1m, Ppme1, Ppox,
Ppp1ca, Ppp1cb, Ppp1cc, Ppp1r10, Ppp1r11, Ppp1r12a, Ppp1r12b, Ppp1r12c, Ppp1r13b, Ppp1r13l, Ppp1r14a, Ppp1r14b, Ppp1r14d, Ppp1r15a, Ppp1r15b, Ppp1r16a, Ppp1r18, Ppp1r1a, Ppp1r1b, Ppp1r2, Ppp1r21, Ppp1r26, Ppp1r27, Ppp1r35, Ppp1r36,
Ppp1r37, Ppp1r3c, Ppp1r3d, Ppp1r3e, Ppp1r3f, Ppp1r42, Ppp1r7, Ppp1r8, Ppp1r9b, Ppp2ca, Ppp2cb, Ppp2r1a, Ppp2r1b, Ppp2r2b, Ppp2r2c, Ppp2r2d, Ppp2r3a, Ppp2r3d, Ppp2r5a, Ppp2r5b, Ppp2r5d, Ppp2r5e, Ppp3ca, Ppp3cb, Ppp3cc,
Ppp3r1, Ppp4c, Ppp4r1, Ppp4r2, Ppp4r3a, Ppp4r3b, Ppp4r4, Ppp5c, Ppp6c, Ppp6r1, Ppp6r3, Pprc1, Ppt1, Ppt2, Pptc7, Ppwd1, Pqbp1, Pradc1, Praf2, Prag1, Pramel12, Prc1, Prcc, Prcd, Prcp,
Prdm1, Prdm10, Prdm11, Prdm14, Prdm15, Prdm16, Prdm2, Prdm4, Prdm5, Prdm6, Prdm8, Prdm9, Prdx1, Prdx2, Prdx3, Prdx5, Prdx6, Preb, Prelid1, Prelid2, Prelid3a, Prelid3b, Prep, Prepl, Prex1,
Prex2, Prg4, Prickle1, Prickle2, Prickle3, Prickle4, Prim2, Prima1, Primpol, Prkaa1, Prkaa2, Prkab1, Prkaca, Prkacb, Prkag1, Prkag2, Prkag3, Prkar1a, Prkar1b, Prkar2a, Prkca, Prkcb, Prkcd, Prkce, Prkcg,
Prkch, Prkci, Prkcq, Prkcsh, Prkcz, Prkd2, Prkd3, Prkdc, Prkg1, Prkg2, Prkn, Prkrip1, Prkx, Prl, Prlr, Prmt2, Prmt5, Prmt6, Prmt7, Prmt8, Prmt9, Prn, Prnd, Prnp, Prob1,
Procr, Prodh, Prorp, Prorsd1, Pros1, Proser1, Proser3, Prox1, Prpf18, Prpf19, Prpf3, Prpf31, Prpf38a, Prpf38b, Prpf39, Prpf4, Prpf40a, Prpf40b, Prpf4b, Prpf6, Prpf8, Prps1, Prps1l3, Prpsap1, Prr11,
Prr12, Prr13, Prr14, Prr14l, Prr15l, Prr16, Prr3, Prr36, Prr7, Prr9, Prrc1, Prrc2a, Prrc2b, Prrc2c, Prrg1, Prrg2, Prrg3, Prrg4, Prrt2, Prrt3, Prrt4, Prrx2, Prss12, Prss23, Prss27,
Prss36, Prss41, Prss43, Prss50, Prss57, Prtn3, Prune1, Prune2, Prx, Prxl2a, Prxl2b, Prxl2c, Psap, Psat1, Psd, Psd2, Psd3, Psd4, Psen1, Psen2, Psenen, Psip1, Pskh1, Psma1, Psma2,
Psma3, Psma4, Psma5, Psma6, Psma7, Psma8, Psmb1, Psmb10, Psmb2, Psmb3, Psmb4, Psmb6, Psmb7, Psmb8, Psmb9, Psmc1, Psmc2, Psmc3, Psmc3ip, Psmc4, Psmc5, Psmc6, Psmd1, Psmd10, Psmd11,
Psmd12, Psmd13, Psmd14, Psmd2, Psmd3, Psmd4, Psmd5, Psmd6, Psmd7, Psmd8, Psmd9, Psme1, Psme2, Psme3, Psme3ip1, Psme4, Psmf1, Psmg1, Psmg2, Psmg3, Psmg4, Psors1c2, Pspc1, Psph, Pspn,
Pstk, Pstpip1, Ptafr, Ptbp1, Ptbp2, Ptbp3, Ptcd1, Ptcd2, Ptcd3, Ptch1, Ptch2, Ptchd1, Ptchd1as, Ptdss1, Ptdss2, Pten, Ptf1a, Ptgds, Ptger1, Ptger2, Ptger3, Ptges, Ptges2, Ptges3, Ptges3l,
Ptgfrn, Ptgir, Ptgr2, Ptgr3, Ptgs1, Ptgs2, Ptk2, Ptk2b, Ptk7, Ptma, Ptms, Ptn, Ptov1, Ptp4a1, Ptp4a2, Ptp4a3, Ptpa, Ptpdc1, Ptpn1, Ptpn11, Ptpn12, Ptpn13, Ptpn14, Ptpn18, Ptpn2,
Ptpn21, Ptpn22, Ptpn23, Ptpn3, Ptpn4, Ptpn5, Ptpn6, Ptpn7, Ptpn9, Ptpra, Ptprb, Ptprc, Ptprd, Ptpre, Ptprf, Ptprg, Ptprj, Ptprm, Ptprn, Ptprn2, Ptpro, Ptprr, Ptprs, Ptprt, Ptpru,
Ptprz1, Ptrh1, Ptrh2, Ptrhd1, Pts, Pttg1ip, Puf60, Pum1, Pum2, Pum3, Pura, Purb, Purg, Pus1, Pus10, Pus3, Pus7, Pus7l, Pusl1, Pvalb, Pvr, Pwp1, Pwp2, Pwwp2a, Pwwp2b,
Pwwp3a, Pxdc1, Pxdn, Pxk, Pxmp2, Pxmp4, Pxn, Pxylp1, Pycr1, Pycr2, Pycr3, Pygb, Pygl, Pygm, Pygo1, Pygo2, Pym1, Pyroxd1, Pyroxd2, Qars1, Qdpr, Qki, Qpctl, Qprt, Qrich1,
Qrsl1, Qser1, Qsox1, Qsox2, Qtgal, Qtman, Qtrt1, Qtrt2, R3hcc1, R3hcc1l, R3hdm1, R3hdm2, R3hdm4, R3hdml, Rab10, Rab11a, Rab11b, Rab11fip1, Rab11fip2, Rab11fip3, Rab11fip5, Rab13, Rab14, Rab15, Rab18,
Rab1a, Rab1b, Rab20, Rab21, Rab22a, Rab23, Rab24, Rab26, Rab27a, Rab27b, Rab28, Rab29, Rab2b, Rab30, Rab32, Rab33a, Rab33b, Rab34, Rab35, Rab36, Rab37, Rab38, Rab39a, Rab39b, Rab3a,
Rab3b, Rab3c, Rab3d, Rab3gap2, Rab3il1, Rab3ip, Rab40b, Rab40c, Rab43, Rab4a, Rab4b, Rab5a, Rab5b, Rab5c, Rab5if, Rab6a, Rab6b, Rab7, Rab7b, Rab8a, Rab8b, Rab9, Rabac1, Rabep1, Rabep2,
Rabepk, Rabgap1, Rabgap1l, Rabgef1, Rabggta, Rabggtb, Rabif, Rabl2, Rabl3, Rabl6, Rac1, Rac2, Rac3, Racgap1, Rack1, Rad1, Rad17, Rad21, Rad23a, Rad23b, Rad50, Rad51, Rad51ap1, Rad51b, Rad51c,
Rad51d, Rad52, Rad54b, Rad54l, Rad54l2, Rad9a, Rad9b, Radil, Rae1, Raf1, Rag1, Rai1, Rai14, Rala, Ralb, Ralbp1, Ralgapa1, Ralgapa2, Ralgapb, Ralgds, Ralgps2, Raly, Ralyl, Ramac, Ramacl,
Ramp2, Ran, Ranbp1, Ranbp10, Ranbp17, Ranbp2, Ranbp3, Ranbp6, Ranbp9, Rangap1, Rap1a, Rap1b, Rap1gap, Rap1gap2, Rap1gds1, Rap2a, Rap2c, Rapgef1, Rapgef2, Rapgef3, Rapgef4, Rapgef6, Rapgefl1, Raph1, Rapsn,
Rara, Rarb, Rarg, Rars1, Rars2, Rasa1, Rasa2, Rasa4, Rasal1, Rasal2, Rasal3, Rasgef1a, Rasgef1b, Rasgef1c, Rasgrf1, Rasgrf2, Rasgrp2, Rasgrp3, Rasgrp4, Rasip1, Rasl10b, Rasl11a, Rasl11b, Rasl12, Rassf1,
Rassf10, Rassf2, Rassf3, Rassf4, Rassf5, Rassf7, Rassf8, Rassf9, Raver1, Rb1, Rb1cc1, Rbak, Rbbp4, Rbbp5, Rbbp6, Rbbp7, Rbbp8, Rbbp9, Rbck1, Rbfox1, Rbfox2, Rbfox3, Rbis, Rbks, Rbl1,
Rbl2, Rbm10, Rbm12, Rbm12b2, Rbm14, Rbm15, Rbm17, Rbm18, Rbm19, Rbm22, Rbm25, Rbm26, Rbm27, Rbm28, Rbm3, Rbm33, Rbm34, Rbm38, Rbm39, Rbm4, Rbm42, Rbm43, Rbm44, Rbm45, Rbm47,
Rbm48, Rbm4b, Rbm5, Rbm6, Rbm7, Rbm8a, Rbms1, Rbms2, Rbmx, Rbmx2, Rbmxl1, Rbmxl2, Rbpj, Rbpjl, Rbpms, Rbpms2, Rbsn, Rbx1, Rc3h1, Rc3h2, Rcan1, Rcan2, Rcan3, Rcbtb1, Rcbtb2,
Rcc1, Rcc1l, Rcc2, Rccd1, Rce1, Rchy1, Rcl1, Rcn1, Rcor1, Rcor2, Rcor3, Rcvrn, Rd3, Rdh10, Rdh13, Rdh14, Rdh5, Rdh8, Rdm1, Rdx, Reck, Recql, Recql4, Reep3, Reep4,
Reep5, Reep6, Reg2, Rela, Relb, Relch, Rell1, Rell2, Relt, Rem2, Renbp, Rep15, Repin1, Reps1, Rer1, Rere, Rerg, Resf1, Rest, Retnlg, Retreg1, Retreg2, Retreg3, Retsat, Rev1,
Rev3l, Rex1bd, Rexo1, Rexo2, Rexo4, Rexo5, Rfc1, Rfc2, Rfc3, Rfc4, Rfc5, Rfesd, Rfk, Rflnb, Rfng, Rft1, Rftn1, Rftn2, Rfwd3, Rfx1, Rfx2, Rfx3, Rfx4, Rfx5, Rfx6,
Rfx7, Rfxank, Rfxap, Rgcc, Rgl1, Rgl2, Rgma, Rgmb, Rgp1, Rgs1, Rgs10, Rgs11, Rgs12, Rgs13, Rgs14, Rgs16, Rgs18, Rgs19, Rgs2, Rgs20, Rgs3, Rgs4, Rgs6, Rgs7, Rgs7bp,
Rgs8, Rgs9, Rgs9bp, Rgsl1, Rhbdd1, Rhbdd2, Rhbdd3, Rhbdf1, Rhbdf2, Rhbdl1, Rhbdl2, Rhbdl3, Rheb, Rhebl1, Rhno1, Rhoa, Rhob, Rhobtb1, Rhobtb2, Rhobtb3, Rhoc, Rhod, Rhof, Rhog, Rhoh,
Rhoj, Rhoq, Rhot1, Rhot2, Rhou, Rhov, Rhpn1, Rhpn2, Ribc1, Ribc2, Ric1, Ric3, Ric8a, Ric8b, Rictor, Rida, Rif1, Rigi, Riiad1, Rilp, Rilpl2, Rimbp2, Rimkla, Rimklb, Rims2,
Rims4, Rin1, Rin2, Rin3, Ring1, Rint1, Riok2, Riok3, Riox1, Riox2, Ripk1, Ripk2, Ripk3, Ripk4, Ripor1, Ripor2, Ripply1, Ripply2, Ripply3, Rita1, Rlf, Rlim, Rln1, Rmc1, Rmdn1,
Rmdn3, Rmi1, Rmi2, Rmnd1, Rmnd5a, Rmnd5b, Rmp64, Rnase4, Rnase6, Rnaseh1, Rnaseh2a, Rnaseh2b, Rnaseh2c, Rnasek, Rnasel, Rnd2, Rnd3, Rnf10, Rnf103, Rnf11, Rnf111, Rnf112, Rnf113a1, Rnf114, Rnf115,
Rnf121, Rnf123, Rnf125, Rnf126, Rnf128, Rnf13, Rnf130, Rnf135, Rnf138, Rnf139, Rnf14, Rnf141, Rnf144a, Rnf144b, Rnf145, Rnf146, Rnf149, Rnf150, Rnf152, Rnf157, Rnf166, Rnf167, Rnf168, Rnf169, Rnf170,
Rnf181, Rnf182, Rnf185, Rnf187, Rnf19a, Rnf19b, Rnf2, Rnf20, Rnf208, Rnf212, Rnf213, Rnf214, Rnf215, Rnf216, Rnf217, Rnf220, Rnf224, Rnf225, Rnf24, Rnf25, Rnf26, Rnf31, Rnf32, Rnf34, Rnf38,
Rnf4, Rnf40, Rnf41, Rnf43, Rnf44, Rnf5, Rnf6, Rnf7, Rnf8, Rnft1, Rnft2, Rngtt, Rnh1, Rnmt, Rnpc3, Rnpep, Rnpepl1, Rnps1, Ro60, Robo1, Robo2, Robo3, Robo4, Rock1, Rock2,
Rogdi, Rom1, Romo1, Ropn1l, Ror2, Rora, Rp2, Rp9, Rpa1, Rpa3, Rpain, Rpap1, Rpap2, Rpap3, Rpe, Rpf1, Rpf2, Rpgr, Rpgrip1, Rpgrip1l, Rph3a, Rph3al, Rpia, Rpl10, Rpl10a,
Rpl11, Rpl12, Rpl13, Rpl13a, Rpl14, Rpl15, Rpl17, Rpl18, Rpl18a, Rpl19, Rpl21, Rpl22, Rpl22l1, Rpl23, Rpl23a, Rpl24, Rpl26, Rpl27, Rpl27a, Rpl29, Rpl3, Rpl30, Rpl31, Rpl32, Rpl34,
Rpl35, Rpl35a, Rpl36, Rpl36a, Rpl37, Rpl37a, Rpl38, Rpl39, Rpl3l, Rpl4, Rpl41, Rpl5, Rpl6, Rpl7, Rpl7l1, Rpl8, Rpl9, Rplp0, Rplp1, Rplp2, Rpn2, Rpp14, Rpp21, Rpp25, Rpp25l,
Rpp30, Rpp38, Rpp40, Rprd1a, Rprd1b, Rprd2, Rprm, Rprml, Rps10, Rps11, Rps12, Rps13, Rps14, Rps15, Rps15a, Rps16, Rps17, Rps18, Rps18-ps6, Rps19, Rps19bp1, Rps2, Rps20, Rps21, Rps23,
Rps23rg1, Rps25, Rps26, Rps27, Rps27a, Rps27l, Rps28, Rps29, Rps3, Rps3a1, Rps4x, Rps5, Rps6, Rps6ka1, Rps6ka2, Rps6ka3, Rps6ka4, Rps6ka5, Rps6ka6, Rps6kb1, Rps6kb2, Rps6kc1, Rps6kl1, Rps7, Rps8,
Rps9, Rpsa, Rptor, Rpusd1, Rpusd2, Rpusd3, Rpusd4, Rrad, Rraga, Rragb, Rragc, Rragd, Rras, Rras2, Rrbp1, Rreb1, Rrm1, Rrm2, Rrm2b, Rrn3, Rrp1, Rrp12, Rrp15, Rrp1b, Rrp36,
Rrp7a, Rrp8, Rrp9, Rrs1, Rsad1, Rsad2, Rsbn1, Rsbn1l, Rsf1, Rsl1d1, Rsl24d1, Rsph1, Rsph14, Rsph3b, Rsph4a, Rsph9, Rspo3, Rspry1, Rsrc1, Rsrc2, Rsrp1, Rsu1, Rtca, Rtcb, Rtel1,
Rtf2, Rtkn, Rtkn2, Rtl5, Rtl6, Rtl8c, Rtn1, Rtn2, Rtn3, Rtn4, Rtn4ip1, Rtn4r, Rtn4rl1, Rtn4rl2, Rtp4, Rtraf, Rttn, Rubcn, Rufy1, Rufy2, Rufy3, Rundc1, Rundc3a, Rundc3b, Runx1t1,
Runx2, Rusc1, Rusc2, Rusf1, Ruvbl1, Ruvbl2, Rwdd1, Rwdd2a, Rwdd3, Rwdd4a, Rxfp3, Rxfp4, Rxra, Rxrb, Rxrg, Rybp, Ryk, Ryr2, S100a1, S100a10, S100a13, S100a16, S100a2, S100a4, S100a6,
S100a8, S100g, S100pbp, S1pr1, S1pr2, S1pr3, Saa3, Sac3d1, Sack1d, Sack1f, Sacm1l, Sacs, Sae1, Safb, Safb2, Sag, Samd1, Samd12, Samd14, Samd15, Samd4, Samd5, Samd8, Samd9l, Samhd1,
Samsn1, Samtor, Sanbr, Sap30, Sapcd1, Sapcd2, Sar1a, Sar1b, Saraf, Sardh, Sarm1, Sarnp, Sars1, Sart1, Sart3, Sash1, Sash3, Sass6, Sat1, Satb1, Satb2, Sav1, Saxo1, Saxo2, Sbds,
Sbf1, Sbf2, Sbk1, Sbno1, Sbno2, Sbpl, Sc5d, Scaf1, Scaf11, Scaf4, Scaf8, Scai, Scamp1, Scamp2, Scamp3, Scamp4, Scamp5, Scand1, Scap, Scara5, Scarb1, Scarb2, Sccpdh, Scd1, Scd2,
Scd4, Scel, Scfd1, Scfd2, Scg2, Scg3, Scg5, Scgn, Schip1, Scimp, Sclt1, Scly, Scmh1, Scn1a, Scn1b, Scn2a, Scn2b, Scn3a, Scn3b, Scn4a, Scn8a, Scnm1, Scnn1a, Sco1, Sco2,
Scoc, Scp2, Scpep1, Scrib, Scrn1, Scrn3, Scrt1, Scrt2, Scube3, Scyl1, Scyl2, Scyl3, Sdad1, Sdc2, Sdc4, Sdcbp, Sdcbp2, Sdccag8, Sde2, Sdf2l1, Sdf4, Sdha, Sdhaf2, Sdhaf3, Sdhaf4,
Sdhb, Sdhc, Sdhd, Sdk1, Sdk2, Sdr39u1, Sds, Sec11a, Sec13, Sec14l1, Sec14l2, Sec14l4, Sec16a, Sec16b, Sec22a, Sec22b, Sec22c, Sec23a, Sec23b, Sec23ip, Sec24a, Sec24b, Sec24c, Sec24d, Sec31a,
Sec61a1, Sec61a2, Sec61b, Sec61g, Sec62, Sec63, Secisbp2, Secisbp2l, Seh1l, Sel1l3, Selenbp1, Selenof, Selenoh, Selenoi, Selenok, Selenom, Selenoo, Selenop, Selenos, Selenow, Selp, Selplg, Sem1, Sema3b, Sema3e,
Sema3f, Sema4a, Sema4b, Sema4c, Sema4d, Sema5b, Sema6a, Sema6b, Sema6c, Sema6d, Senp1, Senp2, Senp3, Senp5, Senp6, Senp7, Senp8, Sephs1, Sephs2, Sepsecs, Septin10, Septin11, Septin2, Septin3, Septin4,
Septin5, Septin7, Septin8, Septin9, Serac1, Serbp1, Serf1, Serf2, Sergef, Serinc1, Serinc2, Serinc3, Serinc4, Serinc5, Serp1, Serp2, Serpina3f, Serpina3i, Serpina3m, Serpinb12, Serpinb1a, Serpinb2, Serpinb5, Serpinb6a, Serpinb6c,
Serpinb8, Serpinb9, Serpinb9b, Serpine1, Serpine2, Serpinf1, Serping1, Serpinh1, Serpini1, Sertad1, Sertad2, Sertad3, Sertad4, Sertm1, Sesn1, Sesn3, Sestd1, Set, Setbp1, Setd1a, Setd1b, Setd2, Setd3, Setd5, Setd6,
Setd7, Setmar, Setx, Sez6, Sez6l, Sez6l2, Sf1, Sf3a1, Sf3a2, Sf3a3, Sf3b1, Sf3b2, Sf3b3, Sf3b4, Sf3b6, Sfi1, Sfmbt1, Sfpq, Sfr1, Sfrp1, Sfrp2, Sfswap, Sft2d1, Sft2d2, Sfta2
